Cell type: Malignant mesothelioma cell, Pleura, Malignant Mesothelioma
Species: Homo sapiens
Database: CellMarker 2.0
Cell Ontology: CL:0001064
Papers: Immunohistochemical phenotype of malignant mesothelioma: predictive value of CA125 and HBME-1 expression. Histopathology 1997 (PMID 9023557)
Tissue: Pleura
Condition: Malignant Mesothelioma

Marker genes (1):
- MUC16 (mucin 16, cell surface associated): reported as CA125; experiment (PMID 9023557)
